GO term: regulation of angiotensin metabolic process
Species: Mus musculus
Database: Gene Ontology annotations
Description: Any process that modulates the frequency, rate or extent of the chemical reactions and pathways involving angiotensin.
Identifier: GO:0060177
Synonyms: regulation of angiotensin metabolism
Parent terms: is a regulation of protein metabolic process
Aspect: biological process
Evidence codes: IEA electronic annotation; IMP mutant phenotype; ISO sequence orthology

Genes annotated directly (3):
- Sucnr1 (succinate receptor 1): acts upstream of or within, IMP (occurs in metanephros) PMID:18535668
- Ace (angiotensin I converting enzyme): involved in, IEA; ISO
- Ep300 (E1A binding protein p300): involved in, ISO
